# brain infarction

Organism: Homo sapiens
Source: Harmonizome dataset DISEASES Text-mining Gene-Disease Association Evidence Scores
Set type: disease
Association: gene-disease associations from automated text-mining of biomedical literature
Measurement: association by text-mining

Genes (316):
PLAT, RBFOX3, SERPINC1, CASP3, PROS1, F2, DNTT, SOD2, CRP, PLG, MMP9, TFPI, F5, MAP2, ERCC6L, GFAP, F3, PPBP, VWF, ALB, GAP43, MTHFR, SERPINE1, ALOX5AP, TNF,
BAX, SELP, APOE, BDNF, IL1B, PF4, MDK, PRKCH, ACE, GPX5, GPX4, THBD, MPO, TSPAN10, ENO2, GPX1, S100B, ICAM1, COG2, LPA, NOS3, SMOX, AIF1, BMP7, SERPIND1,
RTN4R, APOH, AKT1, FGF2, NES, GDNF, PTGIS, SP6, FBL, F7, NGB, AGT, IL6, SERPINF2, IRX2-DT, INA, AQP4, OCLN, HMGB1, PTGS2, LDB1, FBLL1, RTN4, ITGA2B, DCX,
APOB, TEX2, CLDN5, HSPA4, CFAP251, CAT, BCL2, MRAS, MMD, TBXA2R, TLR4, DGKZ, INS, FGB, COX6B2, ACSL1, LRP5, F8, PPARG, DIP2A, OSBPL9, MMP2, SYP, HMOX1, TJP1,
SERINC1, CASK, EDA, PARP1, CST3, APOA1, ADAMTS13, TNFSF4, OTOR, EDN1, PTGS1, LGALS2, PPP1R12A, HSPA12B, PCLAF, HSPA5, F2R, NOTCH3, VCAM1, KLK1, SERINC2, SEPTIN12, PDCD11, MAP4, MAPT,
ADAM11, FOS, IL31RA, NOTCH4, ANXA5, HIF1A, NFE2L2, IKBKG, MBP, SLC1A2, DDIT3, GRIN2B, NGF, CREB1, SELENBP1, SLC25A16, TXNL1, MRS2, TAOK1, CTNNBIP1, CD59, APOA5, ARHGEF3, TTR, CCL2,
DECR1, FABP3, KCNMA1, TXN2, SLC22A6, PTGIR, JUN, AVP, TAP1, ADAMTS20, BCL2L1, SEPTIN10, COX4I1, AAMP, MMP3, NAPEPLD, OR2Y1, NPPA, ATE1, ANGPTL1, LDLR, HBA1, TXN, IL32, HPCA,
LHFPL5, SLC9A1, KAT7, FTH1, SAR1B, HBA2, SUGP1, SLC22A8, AFG2A, FABP2, BECN1, HTR1A, NRGN, GRM1, CD40LG, ACE2, KNG1, CX3CR1, PPARA, ADM, ACHE, CACNA1B, SLC12A3, TH, ADAMTS18,
SELE, ABRA, POMC, TNMD, FGF13, FTL, CASP9, C9, ORAI1, TSPO, ACAA2, SNRPD1, TLR2, ADRA1D, CYGB, LPL, F13A1, ATF3, NAAA, ASIC1, CX3CL1, MRI1, ZCCHC7, FGA, ANGPT1,
PDE4D, VEGFA, APLNR, REN, TXNRD1, SERP1, ADGRE1, NEFL, ITGA9, GJA4, KCNJ13, SLC7A11, OAZ3, EPHB2, F12, PRAMEF12, NAA50, DLL1, DMRTA1, NOG, MAN2C1, LTA, CASP8, IL1RN, TBXAS1,
CR1, COPS2, STIM1, AGTR1, THBS1, BDKRB2, PIKFYVE, XRCC6, TXNRD2, CARD17P, SLC5A8, EDNRA, SHKBP1, TRH, GOLPH3, ITM2B, BRD7, HMGB3, TBCA, SP8, OR10K1, MAP3K5, SERPINA5, VPS13D, CTSB,
KLF11, IL20RB, SYN1, FGF17, SELL, PTH1R, CRLF1, NDST1, CANX, PNMA2, CDSN, CD22, PPAN, LEP, PRTN3, OR10R2, CLEC3A, CLEC2B, CLEC10A, GLA, MEFV, CD19, TAC1, CACNB2, PRAMEF20,
TGM4, FBXO2, CNMD, PON2, FLVCR2, SOD3, CD40, GRIN2C, ROS1, NTSR1, MANF, HABP2, GRIN1, PITX1, TNKS, SP9
